Organism: Homo sapiens
Source: Rat Genome Database disease ontology annotations
Evidence codes: IAGP association of genotype and phenotype

Genes annotated directly (1):
- SPI1 (Spi-1 proto-oncogene): IAGP from OMIM; IAGP from ClinVar PMID:25741868

Disease: agammaglobulinemia 10
An agammaglobulinemia that is characterized by early-childhood onset of recurrent viral and bacterial infections affecting various organ systems, particularly the sinopulmonary system, and that has material basis in heterozygous mutation in the SPI1 gene on chromosome 11p11.
Identifier: DOID:0081142
Synonyms: agammaglobulinemia 10, autosomal dominant; agammaglobulinemia, autosomal dominant, due to SPI1 defect; AGM10
Parent terms: is a autosomal dominant disease; is a agammaglobulinemia
